quinone binding
Dictyostelium discoideum, Gene Ontology annotations

Binding to a quinone, any member of a class of diketones derivable from aromatic compounds by conversion of two CH groups into CO groups with any necessary rearrangement of double bonds.

Identifier: GO:0048038
Parent terms: is a small molecule binding
Child terms with annotated genes: ubiquinone binding (5)
Aspect: molecular function
Evidence codes: IBA biological aspect of ancestor; IEA electronic annotation

Genes annotated directly (4):
- nad7: enables, IEA
- ndufs7 (NADH dehydrogenase Fe-S protein 7): enables, IEA
- DDB_G0287411 (hypothetical protein): enables, IEA
- DDB_G0269356 (hypothetical protein): enables, IBA

Further genes annotated to more specific terms (5):
- sdhD (complex II, cytochrome b small subunit)
- coq10-1 (hypothetical protein)
- sdhB (complex II, iron-sulfur protein subunit)
- coq10-2 (hypothetical protein)
- nad4
